DAPK1
Homo sapiens, Enrichr library KEA 2015

Set type: substrates of a kinase
Resource: http://amp.pharm.mssm.edu/Enrichr

Genes (9):
- DAPK1 (death associated protein kinase 1)
- BECN1 (beclin 1)
- MCM3 (minichromosome maintenance complex component 3)
- GRIN2B (glutamate ionotropic receptor NMDA type subunit 2B)
- HSF1 (heat shock transcription factor 1)
- CAMKK2 (calcium/calmodulin dependent protein kinase kinase 2)
- TP53 (tumor protein p53)
- MYL12B (myosin light chain 12B)
- STX1A (syntaxin 1A)
